# Long-term Potentiation R-HSA-9620244

Organism: Homo sapiens
Source: Enrichr library Reactome 2022
Set type: genes taking part in a curated pathway
Resource: https://reactome.org/download-data

Genes (23):
- GPRIN1 (G protein regulated inducer of neurite outgrowth 1)
- GRIA2 (glutamate ionotropic receptor AMPA type subunit 2)
- CAMK2G (calcium/calmodulin dependent protein kinase II gamma)
- GRIN2A (glutamate ionotropic receptor NMDA type subunit 2A)
- NRG1 (neuregulin 1)
- MPP2 (MAGUK p55 scaffold protein 2)
- GRIN2B (glutamate ionotropic receptor NMDA type subunit 2B)
- CAMK2A (calcium/calmodulin dependent protein kinase II alpha)
- ERBB4 (erb-b2 receptor tyrosine kinase 4)
- MPP3 (MAGUK p55 scaffold protein 3)
- SRC (SRC proto-oncogene, non-receptor tyrosine kinase)
- NEFL (neurofilament light chain)
- GRIA1 (glutamate ionotropic receptor AMPA type subunit 1)
- ACTN2 (actinin alpha 2)
- CAMK2D (calcium/calmodulin dependent protein kinase II delta)
- CAMK2B (calcium/calmodulin dependent protein kinase II beta)
- CALM1 (calmodulin 1)
- NRGN (neurogranin)
- GRIN2C (glutamate ionotropic receptor NMDA type subunit 2C)
- DLG1 (discs large MAGUK scaffold protein 1)
- LLGL1 (LLGL scribble cell polarity complex component 1)
- LRRC7 (leucine rich repeat containing 7)
- GRIN2D (glutamate ionotropic receptor NMDA type subunit 2D)
